Gene set: cis-Golgi network
Species: Homo sapiens
Database: Harmonizome dataset GO Cellular Component Annotations 2023
Description: The network of interconnected tubular and cisternal structures located at the convex side of the Golgi apparatus, which abuts the endoplasmic reticulum. (Gene Ontology, GO_0005801)
Link: http://amigo.geneontology.org/amigo/term/GO:0005801
Set type: cellular component
Association: gene-cellular component associations from curated gene annotations
Measurement: association by literature curation

Genes (61):
- HOOK3 (hook microtubule tethering protein 3)
- TRAPPC3L (trafficking protein particle complex subunit 3L)
- ANGEL1 (angel homolog 1)
- GORASP2 (golgi reassembly stacking protein 2)
- GBF1 (golgi brefeldin A resistant guanine nucleotide exchange factor 1)
- GOSR1 (golgi SNAP receptor complex member 1)
- IFT20 (intraflagellar transport 20)
- AKAP9 (A-kinase anchoring protein 9)
- RETREG1 (reticulophagy regulator 1)
- RNF183 (ring finger protein 183)
- GOLGA8IP (golgin A8 family member I, pseudogene)
- MAP6 (microtubule associated protein 6)
- BLZF1 (basic leucine zipper nuclear factor 1)
- HLA-G (major histocompatibility complex, class I, G)
- GOLGA8A (golgin A8 family member A)
- CCL13 (C-C motif chemokine ligand 13)
- RAB30 (RAB30, member RAS oncogene family)
- SCFD1 (sec1 family domain containing 1)
- GOLGA8K (golgin A8 family member K)
- GOLGA8H (golgin A8 family member H)
- SLC35H1 (solute carrier family 35 member H1)
- GOLGA8Q (golgin A8 family member Q)
- LRPAP1 (LDL receptor related protein associated protein 1)
- FKTN (fukutin)
- GOLGA5 (golgin A5)
- TMED5 (transmembrane p24 trafficking protein 5)
- MAP6D1 (MAP6 domain containing 1)
- GOLGA8S (golgin A8 family member S)
- GPR108 (G protein-coupled receptor 108)
- KDELR2 (KDEL endoplasmic reticulum protein retention receptor 2)
- GOLGA8J (golgin A8 family member J)
- KDELR1 (KDEL endoplasmic reticulum protein retention receptor 1)
- GOLGA8DP (golgin A8 family member D, pseudogene)
- BOK (BCL2 family apoptosis regulator BOK)
- GOLIM4 (golgi integral membrane protein 4)
- KDELR3 (KDEL endoplasmic reticulum protein retention receptor 3)
- BCL9 (BCL9 transcription coactivator)
- GOLGA8T (golgin A8 family member T)
- GOLGA8O (golgin A8 family member O)
- GOLGA8N (golgin A8 family member N)
- GOLGA6B (golgin A6 family member B)
- GOLGA6A (golgin A6 family member A)
- TRAPPC6A (trafficking protein particle complex subunit 6A)
- GORASP1 (golgi reassembly stacking protein 1)
- GOLGB1 (golgin B1)
- GOLGA2 (golgin A2)
- RAB29 (RAB29, member RAS oncogene family)
- GOLGA8G (golgin A8 family member G)
- TRAPPC6B (trafficking protein particle complex subunit 6B)
- ATP2C1 (ATPase secretory pathway Ca2+ transporting 1)
- AZIN2 (antizyme inhibitor 2)
- GOLGA8M (golgin A8 family member M)
- COPZ2 (coat protein complex I subunit zeta 2)
- B3GAT3 (beta-1,3-glucuronyltransferase 3)
- TMED10 (transmembrane p24 trafficking protein 10)
- MPPE1 (metallophosphoesterase 1)
- GOLGA6C (golgin A6 family member C)
- PMEL (premelanosome protein)
- SLC10A7 (solute carrier family 10 member 7)
- TRAPPC3 (trafficking protein particle complex subunit 3)
- GOLGA8CP (golgin A8 family member C, pseudogene)
